# apolipoprotein A-I receptor binding

Organism: Homo sapiens
Source: Gene Ontology annotations
Aspect: molecular function
Evidence codes: IBA biological aspect of ancestor; IPI physical interaction

Binding to an apolipoprotein A-I receptor.

Genes annotated directly (4):
- APOA1 (apolipoprotein A1): enables, IPI with ABCA1 PMID:16443932
- NR1H2 (nuclear receptor subfamily 1 group H member 2): enables, IPI with ABCA1 PMID:23931754
- ABCA12 (ATP binding cassette subfamily A member 12): enables, IPI with ABCA1 PMID:23931754; IBA
- CDC42 (cell division cycle 42): enables, IPI with ABCA1 PMID:16443932

Identifier: GO:0034191
Parent terms: is a apolipoprotein receptor binding
